Disease: Chronic Chagas' disease
Species: Homo sapiens
Database: DisGeNET, all sources
UMLS: C0343804
Class: Disease or Syndrome

Score below 0.1, mostly text-mined (52):
IFNG, HLA-DRB1, IL7, LGALS3, RBM45, LINC02605, ACAT1, PARP1, CD86, CCR5, CR1, CSF3, CTLA4, CYP21A2, FCN2, GAD1, GEM, CFH, HLA-B, HP, IGF1, IL1B, IL10, IL17A, IL18,
KIR2DL2, KIR2DS1, KIR3DL1, KIR3DL2, MAP6, MMP2, MMP9, NTF3, CCL3, CCL4, SDC4, SELP, SOAT1, TRIM21, TGFB1, TLR4, TNF, NR1I2, MASP2, JTB, CD274, SLC50A1, UCN3, TIRAP, MIAT,
KIR2DS2, MICA
